Organism: Homo sapiens
Source: Harmonizome dataset NURSA Protein-Protein Interactions
Set type: interacting protein
Association: protein-protein associations by co-occurrence of proteins in complexes recovered using IP-MS
Measurement: protein complex by immuno-precipitation followed by mass spectrometry

Genes (7):
MED17 MED4 MED24 MED8 MED1 MED14 MED23

Gene list: MED27
mediator complex subunit 27. The activation of gene transcription is a multistep process that is triggered by factors that recognize transcriptional enhancer sites in DNA. These factors work with co-activators to direct transcriptional initiation by the RNA polymerase II apparatus. The protein encoded by this gene is a subunit of the CRSP (cofactor required for SP1 activation) complex, which, along with TFIID, is required for efficient activation by SP1. This protein is also a component of other multisubunit complexes e.g. thyroid hormone receptor-(TR-) associated proteins which interact with TR and facilitate TR function on DNA templates in conjunction with initiation factors and cofactors. Alternatively spliced transcript variants encoding multiple isoforms have been observed for this gene, and a pseudogene of this gene is located on the long arm of chromosome 5. [provided by RefSeq, Dec 2011] (NCBI Entrez Gene Database, 9442)
Link: http://www.ncbi.nlm.nih.gov/gene/9442
